# Hypoplasia of the maxilla

Organism: Homo sapiens
Source: Human Phenotype Ontology gene annotations

Abnormally small dimension of the Maxilla. Usually creating a malocclusion or malalignment between the upper and lower teeth or resulting in a deficient amount of projection of the base of the nose and lower midface region.

Genes with this phenotype in their diseases (130):
- SON (SON DNA and RNA binding protein): ZTTK syndrome (OMIM:617140, 1/1); ZTTK syndrome (ORPHA:500150, occasional)
- ZBTB20 (zinc finger and BTB domain containing 20): Primrose syndrome (OMIM:259050)
- WRAP53 (WD repeat containing antisense to TP53): Dyskeratosis congenita (ORPHA:1775, occasional)
- CDH11 (cadherin 11): Elsahy-Waters syndrome (OMIM:211380, 1/2); Branchioskeletogenital syndrome (ORPHA:1299, very frequent)
- NPM1 (nucleophosmin 1): Dyskeratosis congenita (ORPHA:1775, occasional)
- POLR1B (RNA polymerase I subunit B): Treacher-Collins syndrome (ORPHA:861, very frequent)
- DLK1 (delta like non-canonical Notch ligand 1): Kagami-Ogata syndrome due to paternal uniparental disomy of chromosome 14 (ORPHA:96334, occasional)
- TMCO1 (transmembrane and coiled-coil domains 1): craniofacial dysmorphism, skeletal anomalies, and impaired intellectual development 1 (OMIM:213980)
- ORC4 (origin recognition complex subunit 4): Ear-patella-short stature syndrome (ORPHA:2554, frequent)
- FGFR2 (fibroblast growth factor receptor 2): Saethre-Chotzen syndrome (ORPHA:794, occasional); Crouzon syndrome (OMIM:123500); Apert syndrome (ORPHA:87, very frequent); 4 more
- RIC1 (RIC1 partner of RAB6A GEF complex): Cleft lip/palate (ORPHA:199306, very rare)
- NEK1 (NIMA related kinase 1): orofaciodigital syndrome II (OMIM:252100, frequent)
- SRCAP (Snf2 related CREBBP activator protein): Floating-Harbor syndrome (ORPHA:2044, occasional)
- BMP4 (bone morphogenetic protein 4): Cleft lip/palate (ORPHA:199306, very rare)
- FOXC1 (forkhead box C1): Axenfeld-Rieger syndrome (ORPHA:782, occasional)
- BGN (biglycan): X-linked spondyloepimetaphyseal dysplasia (OMIM:300106)
- USB1 (U6 snRNA biogenesis phosphodiesterase 1): Dyskeratosis congenita (ORPHA:1775, occasional)
- COL2A1 (collagen type II alpha 1 chain): Stickler syndrome type 1 (ORPHA:90653, very frequent)
- EDA (ectodysplasin A): X-linked hypohidrotic ectodermal dysplasia (OMIM:305100)
- TINF2 (TERF1 interacting nuclear factor 2): Dyskeratosis congenita (ORPHA:1775, occasional)
- PQBP1 (polyglutamine binding protein 1): X-linked intellectual disability, Sutherland-Haan type (ORPHA:93950, frequent); X-linked intellectual disability, Porteous type (ORPHA:93945, frequent)
- FOXP2 (forkhead box P2): 7q31 microdeletion syndrome (ORPHA:251061, occasional)
- POLR1D (RNA polymerase I and III subunit D): Treacher-Collins syndrome (ORPHA:861, very frequent)
- STAMBP (STAM binding protein): microcephaly-capillary malformation syndrome (OMIM:614261)
- KIFBP (kinesin family binding protein): Goldberg-Shprintzen syndrome (OMIM:609460)
- SMCHD1 (structural maintenance of chromosomes flexible hinge domain containing 1): Hyposmia-nasal and ocular hypoplasia-hypogonadotropic hypogonadism syndrome (ORPHA:2250, frequent)
- PDE4D (phosphodiesterase 4D): Acrodysostosis (ORPHA:950, very frequent); PDE4D haploinsufficiency syndrome (ORPHA:439822, frequent)
- RAB3GAP2 (RAB3 GTPase activating non-catalytic protein subunit 2): Martsolf syndrome 1 (OMIM:212720, 1/1)
- PDGFRB (platelet derived growth factor receptor beta): acroosteolysis-keloid-like lesions-premature aging syndrome (OMIM:601812)
- SF3B2 (splicing factor 3b subunit 2): craniofacial microsomia 1 (OMIM:164210, 5/8)
- ALX3 (ALX homeobox 3): frontorhiny (OMIM:136760); Frontorhiny (ORPHA:391474, frequent)
- TP63 (tumor protein p63): ectrodactyly, ectodermal dysplasia, and cleft lip-palate syndrome 3 (OMIM:604292); Cleft lip/palate (ORPHA:199306, very rare); ankyloblepharon-ectodermal defects-cleft lip/palate syndrome (OMIM:106260); 1 more
- CDC45 (cell division cycle 45): Ear-patella-short stature syndrome (ORPHA:2554, frequent)
- CBFB (core-binding factor subunit beta): cleidocranial dysplasia 2 (OMIM:620099, 2/5)
- KCNJ2 (potassium inwardly rectifying channel subfamily J member 2): Andersen-Tawil syndrome (OMIM:170390); Andersen-Tawil syndrome (ORPHA:37553, occasional)
- ORC1 (origin recognition complex subunit 1): Meier-Gorlin syndrome 1 (OMIM:224690); Ear-patella-short stature syndrome (ORPHA:2554, frequent)
- PARN (poly(A)-specific ribonuclease): Dyskeratosis congenita (ORPHA:1775, occasional)
- TUBGCP2 (tubulin gamma complex component 2): pachygyria, microcephaly, developmental delay, and dysmorphic facies, with or without seizures (OMIM:618737, 2/5)
- PRKAR1A (protein kinase cAMP-dependent type I regulatory subunit alpha): Acrodysostosis (ORPHA:950, very frequent); Acrodysostosis 1 with or without hormone resistance (OMIM:101800, 3/3)
- ALX1 (ALX homeobox 1): Frontonasal dysplasia-severe microphthalmia-severe facial clefting syndrome (ORPHA:306542, frequent)
- TRMT1 (tRNA methyltransferase 1): intellectual developmental disorder, autosomal recessive 68 (OMIM:618302, 3/5)
- VPS13B (vacuolar protein sorting 13 homolog B): Cohen syndrome (OMIM:216550); Cohen syndrome (ORPHA:193, very frequent)
- ADAMTS10 (ADAM metallopeptidase with thrombospondin type 1 motif 10): Weill-Marchesani syndrome 1 (OMIM:277600)
- BMP2 (bone morphogenetic protein 2): 20p12.3 microdeletion syndrome (ORPHA:261295, frequent)
- EDNRA (endothelin receptor type A): mandibulofacial dysostosis with alopecia (OMIM:616367)
- GPC4 (glypican 4): Keipert syndrome (ORPHA:2662, frequent)
- TWIST2 (twist family bHLH transcription factor 2): Barber-Say syndrome (OMIM:209885, 1/12); Ablepharon macrostomia syndrome (ORPHA:920, frequent)
- TERC (telomerase RNA component): Dyskeratosis congenita (ORPHA:1775, occasional)
- NECTIN1 (nectin cell adhesion molecule 1): Cleft lip/palate (ORPHA:199306, very rare)
- PIK3CA (phosphatidylinositol-4,5-bisphosphate 3-kinase catalytic subunit alpha): Cowden syndrome 5 (OMIM:615108)
- RIPK4 (receptor interacting serine/threonine kinase 4): Bartsocas-Papas syndrome 1 (OMIM:263650, occasional)
- UBE3A (ubiquitin protein ligase E3A): Angelman syndrome (OMIM:105830)
- ARSL (arylsulfatase L): Brachytelephalangic chondrodysplasia punctata (ORPHA:79345, very frequent)
- FAT4 (FAT atypical cadherin 4): van Maldergem syndrome 2 (OMIM:615546); Cerebrofacioarticular syndrome (ORPHA:314679, occasional)
- CDT1 (chromatin licensing and DNA replication factor 1): Ear-patella-short stature syndrome (ORPHA:2554, frequent); Meier-Gorlin syndrome 4 (OMIM:613804, 3/7)
- RPS6KA3 (ribosomal protein S6 kinase A3): Coffin-Lowry syndrome (OMIM:303600); Coffin-Lowry syndrome (ORPHA:192, frequent)
- MEG3 (maternally expressed 3): Kagami-Ogata syndrome due to paternal uniparental disomy of chromosome 14 (ORPHA:96334, occasional)
- SF3B4 (splicing factor 3b subunit 4): Nager syndrome (ORPHA:245, very frequent)
- SLC25A24 (solute carrier family 25 member 24): Gorlin-Chaudhry-Moss syndrome (ORPHA:2095, frequent)
- DONSON (DNA replication fork stabilization factor DONSON): Meier-Gorlin syndrome 10 (OMIM:621528, 1/2)
- COBLL1 (cordon-bleu WH2 repeat protein like 1): Cleft lip/palate (ORPHA:199306, very rare)
- FGD1 (FYVE, RhoGEF and PH domain containing 1): Aarskog-Scott syndrome, X-linked (OMIM:305400); Aarskog-Scott syndrome (ORPHA:915, occasional)
- MSX1 (msh homeobox 1): Cleft lip/palate (ORPHA:199306, very rare)
- DKC1 (dyskerin pseudouridine synthase 1): Cataracts, Hearing Impairment, Nephrotic Syndrome, and Enterocolitis 1 (OMIM:301108, 2/15); Dyskeratosis congenita (ORPHA:1775, occasional)
- DCHS1 (dachsous cadherin-related 1): van Maldergem syndrome 1 (OMIM:601390, 3/4); Cerebrofacioarticular syndrome (ORPHA:314679, occasional)
- ATP6V1E1 (ATPase H+ transporting V1 subunit E1): autosomal recessive cutis laxa type 2C (OMIM:617402, 1/2)
- PYCR2 (pyrroline-5-carboxylate reductase 2): PYCR2-related microcephaly-progressive leukoencephalopathy (ORPHA:481152, frequent)
- AMOTL1 (angiomotin like 1): craniofaciocardiohepatic syndrome (OMIM:621192, 1/1)
- POLR1A (RNA polymerase I subunit A): acrofacial dysostosis Cincinnati type (OMIM:616462, 1/3)
- COL11A1 (collagen type XI alpha 1 chain): Marshall syndrome (ORPHA:560, frequent)
- RTEL1 (regulator of telomere elongation helicase 1): Dyskeratosis congenita (ORPHA:1775, occasional)
- CREBBP (CREB binding lysine acetyltransferase): Rubinstein-Taybi syndrome due to CREBBP mutations (OMIM:180849, 1/1)
- PRKACA (protein kinase cAMP-activated catalytic subunit alpha): cardioacrofacial dysplasia 1 (OMIM:619142, 1/2)
- TYMS (thymidylate synthetase): Dyskeratosis congenita (ORPHA:1775, occasional)
- GJA1 (gap junction protein alpha 1): oculodentodigital dysplasia, autosomal recessive (OMIM:257850)
- SCARF2 (scavenger receptor class F member 2): van den Ende-Gupta syndrome (OMIM:600920, 10/10)
- MED12 (mediator complex subunit 12): Lujan-Fryns syndrome (ORPHA:776, frequent); intellectual developmental disorder, X-linked, syndromic, Lujan-Fryns type (OMIM:309520)
- B3GLCT (beta 3-glucosyltransferase): Peters plus syndrome (OMIM:261540)
- SMOC1 (SPARC related modular calcium binding 1): Microphthalmia with limb anomalies (ORPHA:1106, very frequent)
- PORCN (porcupine O-acyltransferase): Focal dermal hypoplasia (ORPHA:2092, frequent)
- IFIH1 (interferon induced with helicase C domain 1): Singleton-Merten syndrome 1 (OMIM:182250)
- POLR1C (RNA polymerase I and III subunit C): Treacher-Collins syndrome (ORPHA:861, very frequent)
- NOP10 (NOP10 ribonucleoprotein): Dyskeratosis congenita (ORPHA:1775, occasional)
- UPF3B (UPF3B regulator of nonsense mediated mRNA decay): Lujan-Fryns syndrome (ORPHA:776, frequent); intellectual developmental disorder, X-linked, syndromic 14 (OMIM:300676, 4/11)
- CHSY1 (chondroitin sulfate synthase 1): Temtamy preaxial brachydactyly syndrome (ORPHA:363417, occasional)
- TCOF1 (treacle ribosome biogenesis factor 1): Treacher-Collins syndrome (ORPHA:861, very frequent)
- IRF6 (interferon regulatory factor 6): Cleft lip/palate (ORPHA:199306, very rare)
- SKI (SKI proto-oncogene): Shprintzen-Goldberg syndrome (OMIM:182212, 16/37); Shprintzen-Goldberg syndrome (ORPHA:2462, frequent)
- GLI2 (GLI family zinc finger 2): holoprosencephaly 9 (OMIM:610829, 20/20)
- FGFR3 (fibroblast growth factor receptor 3): Saethre-Chotzen syndrome (ORPHA:794, occasional); Crouzon syndrome-acanthosis nigricans syndrome (ORPHA:93262, frequent)
- PTEN (phosphatase and tensin homolog): Cowden syndrome 1 (OMIM:158350)
- EP300 (EP300 lysine acetyltransferase): Rubinstein-Taybi syndrome due to CREBBP mutations (OMIM:180849, 1/1)
- GMNN (geminin DNA replication inhibitor): Ear-patella-short stature syndrome (ORPHA:2554, frequent)
- LTBP3 (latent transforming growth factor beta binding protein 3): brachyolmia-amelogenesis imperfecta syndrome (OMIM:601216, occasional)
- FBN1 (fibrillin 1): Weill-Marchesani syndrome 2, dominant (OMIM:608328); Shprintzen-Goldberg syndrome (ORPHA:2462, frequent)
- ARHGEF38 (Rho guanine nucleotide exchange factor 38): Cleft lip/palate (ORPHA:199306, very rare)
- ARHGAP29 (Rho GTPase activating protein 29): Cleft lip/palate (ORPHA:199306, very rare)
- DLG1 (discs large MAGUK scaffold protein 1): Cleft lip/palate (ORPHA:199306, very rare)
- NHP2 (NHP2 ribonucleoprotein): Dyskeratosis congenita (ORPHA:1775, occasional)
- LBR (lamin B receptor): Greenberg dysplasia (OMIM:215140, 2/3)
- EFTUD2 (elongation factor Tu GTP binding domain containing 2): Mandibulofacial dysostosis-microcephaly syndrome (ORPHA:79113, very frequent)
- MMP2 (matrix metallopeptidase 2): multicentric osteolysis, nodulosis, and arthropathy (OMIM:259600)
- SMAD4 (SMAD family member 4): Myhre syndrome (OMIM:139210); Myhre syndrome (ORPHA:2588, very frequent)
- PAX3 (paired box 3): Craniofacial-deafness-hand syndrome (ORPHA:1529, very frequent); craniofacial-deafness-hand syndrome (OMIM:122880)
- TWIST1 (twist family bHLH transcription factor 1): Saethre-Chotzen syndrome (ORPHA:794, occasional); Saethre-Chotzen syndrome (OMIM:101400)
- RAB23 (RAB23, member RAS oncogene family): RAB23-related Carpenter syndrome (OMIM:201000)
- RTL1 (retrotransposon Gag like 1): Kagami-Ogata syndrome due to paternal uniparental disomy of chromosome 14 (ORPHA:96334, occasional)
- FGFR1 (fibroblast growth factor receptor 1): osteoglophonic dysplasia (OMIM:166250, 3/5); Pfeiffer syndrome (OMIM:101600)
- CTSK (cathepsin K): Pycnodysostosis (ORPHA:763, frequent)
- PITX2 (paired like homeodomain 2): Axenfeld-Rieger syndrome (ORPHA:782, occasional); Axenfeld-Rieger syndrome type 1 (OMIM:180500)
- GRHL3 (grainyhead like transcription factor 3): Cleft velum (ORPHA:99772, occasional)
- KDM5C (lysine demethylase 5C): intellectual developmental disorder, X-linked, syndromic, Claes-Jensen type (OMIM:300534, 7/23); KDM5C-related syndromic X-linked intellectual disability (ORPHA:85279, very frequent)
- IL11RA (interleukin 11 receptor subunit alpha): craniosynostosis and dental anomalies (OMIM:614188, 9/10)
- CDH1 (cadherin 1): Cleft lip/palate (ORPHA:199306, very rare)
- CDC6 (cell division cycle 6): Ear-patella-short stature syndrome (ORPHA:2554, frequent); Meier-Gorlin syndrome 5 (OMIM:613805, 1/1)
- ACD (ACD shelterin complex subunit and telomerase recruitment factor): Dyskeratosis congenita (ORPHA:1775, occasional)
- SLC12A6 (solute carrier family 12 member 6): agenesis of the corpus callosum with peripheral neuropathy (OMIM:218000)
- ZDHHC9 (zDHHC palmitoyltransferase 9): Lujan-Fryns syndrome (ORPHA:776, frequent)
- KCNJ5 (potassium inwardly rectifying channel subfamily J member 5): Andersen-Tawil syndrome (ORPHA:37553, occasional)
- RUNX2 (RUNX family transcription factor 2): metaphyseal dysplasia-maxillary hypoplasia-brachydacty syndrome (OMIM:156510)
- UBB (ubiquitin B): Cleft velum (ORPHA:99772, occasional)
- FLNB (filamin B): atelosteogenesis type III (OMIM:108721)
- TERT (telomerase reverse transcriptase): Dyskeratosis congenita (ORPHA:1775, occasional)
- DLX4 (distal-less homeobox 4): Cleft lip/palate (ORPHA:199306, very rare)
- MAFB (MAF bZIP transcription factor B): multicentric carpo-tarsal osteolysis with or without nephropathy (OMIM:166300)
- GORAB (golgin, RAB6 interacting): geroderma osteodysplasticum (OMIM:231070, 8/8)
- PDGFRA (platelet derived growth factor receptor alpha): Cleft lip/palate (ORPHA:199306, very rare)
- ORC6 (origin recognition complex subunit 6): Ear-patella-short stature syndrome (ORPHA:2554, frequent); Meier-Gorlin syndrome 3 (OMIM:613803, 3/3)
- SEC23A (SEC23 homolog A, COPII component): Craniolenticulosutural dysplasia (ORPHA:50814, very frequent)
- CTC1 (CST telomere replication complex component 1): Dyskeratosis congenita (ORPHA:1775, occasional)

Genes in whose patients this phenotype was looked for and not seen (1):
- SETD2 (SET domain containing 2, histone lysine methyltransferase): autosomal dominant intellectual developmental disorder 70 (OMIM:620157, 0/3)

Identifier: HP:0000327
Synonyms: Decreased size of maxilla; Decreased size of upper jaw; Hypoplasia of upper jaw bones; Hypoplastic maxillary bones; Maxillary deficiency; Maxillary hypoplasia
Parent terms: is a Abnormal maxilla morphology
Child terms with annotated genes: Maxillozygomatic hypoplasia (1); Hypoplasia of the anterior nasal spine (1)
